# PMC7311976 F4

Organism: Homo sapiens
Source: Enrichr library PFOCR Pathways 2023
Set type: genes read from a pathway figure of a published paper
Resource: https://pfocr.wikipathways.org/

Genes (16):
- PLEKHA4 (pleckstrin homology domain containing A4)
- ZNRF3 (zinc and ring finger 3)
- HUWE1 (HECT, UBA and WWE domain containing E3 ubiquitin protein ligase 1)
- SIAH1 (siah E3 ubiquitin protein ligase 1)
- MARCHF2 (membrane associated ring-CH-type finger 2)
- FANCL (FA complementation group L)
- SMURF2 (SMAD specific E3 ubiquitin protein ligase 2)
- SMURF1 (SMAD specific E3 ubiquitin protein ligase 1)
- LRP5 (LDL receptor related protein 5)
- NEDD4 (NEDD4 E3 ubiquitin protein ligase)
- NARF (nuclear prelamin A recognition factor)
- LRP6 (LDL receptor related protein 6)
- APC (APC regulator of Wnt signaling pathway)
- ITCH (itchy E3 ubiquitin protein ligase)
- RNF43 (ring finger protein 43)
- RNF146 (ring finger protein 146)

Study: PMC7311976
